Disease: Leber hereditary optic neuropathy and dystonia
Species: Homo sapiens
Database: Alliance of Genome Resources disease annotations
Description: A Leber plus disease characterized by Leber hereditary optic neuropathy and dystonia that has material basis in mutation in the mitochondrial genes MTND6, MTND4, MTND1 or MTND3 that make up the mitochondrial complex I.
Identifier: DOID:0111755
Synonyms: familial dystonia with visual failure and striatal lucencies; LDYT; Leber Hereditary Optic Neuropathy With Dystonia; Leber optic atrophy with dystonia; Marsden Syndrome
Parent terms: is a Leber plus disease; is a dystonia
Evidence codes: IEA electronic annotation

Associated genes (1):
- MT-ATP6 (mitochondrially encoded ATP synthase 6): implicated via orthology, IEA based on ATP6 (Sce)
